GLIS2
Homo sapiens, Harmonizome dataset JASPAR Predicted Human Transcription Factor Targets 2025

GLIS family zinc finger 2. This gene is a member of the GLI-similar zinc finger protein family and encodes a nuclear transcription factor with five C2H2-type zinc finger domains. The protein encoded by this gene is widely expressed at low levels in the neural tube and peripheral nervous system and likely promotes neuronal differentiation. It is abundantly expressed in the kidney and may have a role in the regulation of kidney morphogenesis. p120 regulates the expression level of this protein and induces the cleavage of this protein's C-terminal zinc finger domain. This protein also promotes the nuclear translocation of p120. Mutations in this gene cause nephronophthisis (NPHP), an autosomal recessive kidney disease characterized by tubular basement membrane disruption, interstitial lymphohistiocytic cell infiltration, and development of cysts at the corticomedullary border of the kidneys.[provided by RefSeq, Jan 2010] (NCBI Entrez Gene Database, 84662)

Link: https://ncbi.nlm.nih.gov/gene/84662
Set type: transcription factor
Association: target gene-transcription factor associations predicted using known transcription factor binding site motifs
Measurement: association by computational motif search

Genes (2500):
TUBGCP2, DHRSX, ZBED1, RNPC3, SEMA6B, AGPAT3, TCF3, LMNB2, KLHL21, PTPRN2, PANX2, PPP3CA, AFAP1, SHANK3, CT45A8, CHD6, KCNH8, ELF2, SLC25A23, TTLL12, SHC2, KRTAP5-11, LONP1, PNCK, H3C13,
KMT5B, PACSIN2, CERS1, ARL4C, SLC39A13-AS1, DNMT3A, ZNF367, KLF16, LRIG1, PRR20E, DPEP3, ZNF787, ADGRL1, KRTAP5-1, SPDYE10, B4GALNT4, RNF212, RNASET2, NOTCH2NLB, ZBTB7A, NFATC1, USP48, LOC102724428, ARHGAP39, INPP5A,
NKX6-2, SLC75A1, PXDN, FAM171A1, NRXN2, LYNX1, BEX2, USP12, LRRC4B, TCEA2, ATXN1, VEZF1, LRFN1, SLC25A6, ARHGAP32, MEX3D, PRICKLE1, KHSRP, PATZ1, CRTAC1, KDELR2, POGZ, LAMA1, FARP2, PRKCA,
SHANK2, TAF5L, RAB3B, DNLZ, BEND7, CEP72, NBPF10, GGACT, L1CAM, EPB41L2, ANKRD44, PAXIP1, CYTH1, HTR1D, RBFA, NRBP2, NCAPH2, HID1, TGIF2-RAB5IF, DCHS1, MAP1LC3B, CDK17, ADCY9, LYNX1-SLURP2, GRB10,
CNKSR3, STX1A, USF2, GPRIN1, COX6A2, CTDSPL, JAZF1, MYL9, EPPK1, CT45A7, PITPNM2, CHSY1, KMT2D, H4C15, CIZ1, TBCD, CHRM4, KRTAP5-4, MAP3K9, SS18L1, SH3PXD2B, SPG7, ANKRD11, WIZ, TMEM129,
CORIN, FMNL3, DOK7, SLC26A1, EPB41L4B, NAPB, AQP5, CDON, MAP2K2, RPS6KA5, PDZD4, BRD4, SUN1, UNKL, NR3C2, GALNT9, FIGNL2, DIPK1B, COG1, CARD10, LPAR2, BRD10, PNMA6E, CLSTN1, CYP27C1,
BNC1, DDX19B, AARS1, CBLN1, ATXN2L, NFYB, CT45A10, RCAN2, ANKMY1, KMT2C, TMEM18, AFAP1L2, KCNH2, PXMP2, URB2, POLR2J3, MAPK8IP2, CUL3, EFNA2, TMEM87B, SH3BP4, SLC9A3, GTPBP6, CHKB, TXNDC5,
HOMER3, ADCY8, RBM24, JAK1, PLPPR3, PMEPA1, PTPRS, CKB, RASGRP2, USP6NL, BMP2K, ADCY6, SLC12A8, KCNH3, FEM1C, HCST, ELOB, CCDC85C, TCERG1L, NR2F6, RRAGD, LY6H, LGR4, PLXNB2, CTU2,
HELZ2, ZBTB12, CD24, PRRT4, CYB561, TSTD1, INHBB, GATD1, RNF103-CHMP3, AGPAT2, SOX18, SYT7, GBX1, NAT14, CARS1, LMBR1, STKLD1, ELL, MPP3, PDS5A, SCAF1, PLAGL1, ELAVL1, DAGLB, TOLLIP,
RRBP1, C2CD4C, CDC42EP5, CSNK1G2, XPO1, PIP4K2A, ARHGEF3, HMGN1, KCNQ3, CSNK1G1, LPIN2, GET4, SCO2, CDYL2, PSME4, POLE, GAS7, PRKCE, PPP1R9B, WNT6, LPAR1, NCOA3, SLC66A2, KRTAP5-2, IFFO2,
MRPL41, IFITM5, PRDM10, ANHX, CPNE7, FOXL3, REEP5, TOM1L2, ZCCHC14, NONO, PKD1, DNMT1, SUMO2, NUP210, GRIK4, UBE2M, TMEM52, UBL4A, NACC2, RFNG, ZNF644, DENND1A, NRG3, NPIPA2, ZNF511-PRAP1,
DPYSL4, DRC4, MELTF, MYO1E, WTIP, TNIP2, RELN, RALGDS, BRSK2, ZMYND19, ARID4B, DIPK1C, TCFL5, NME3, CRLF1, AANAT, GADD45B, CDC42EP4, RNF166, LGALS12, CCND2, TMEM200B, SLC12A4, LONRF1, ZFR2,
HDAC9, IGDCC4, SHANK1, PURG, WRN, PARD3, ARHGDIA, CDH22, COLEC12, ZCCHC24, RPL15, TMED7-TICAM2, SEL1L3, SAMD4A, ZNF768, TMEM200C, PDGFA, BCOR, ATG4B, THAP4, COA8, PIEZO1, HNRNPA2B1, AP5B1, SAMHD1,
ADAM11, CTTNBP2, EEFSEC, SHTN1, TET3, GLI2, STX2, KLF10, SCAF4, DCAF1, GALNS, SNAI1, LOXL4, RGS11, DIRAS1, RPS2, GINS1, ABHD12, RGS17, BEGAIN, GPR153, AK8, TGFBRAP1, RNF216, ARHGAP12,
WDR86, VIPR2, SEMA7A, MIA3, LOC102724560, DUSP7, ABL2, XPO6, CHTF8, DERPC, ACYP2, B4GALT4, KRTAP5-7, TBC1D9B, ST20-MTHFS, MTRR, SLC15A4, CSNK1D, PER3, ATP2B4, TSEN34, ITIH5, H3C7, BRD1, TP53BP2,
SORCS3, SDC3, EZR, GSPT1, BRF1, WNT4, PLPP2, AK6, S1PR2, DRC3, FLRT1, COL23A1, HELZ, SLC12A7, PHYKPL, ZNF16, RBFOX3, NOTCH3, FBXO36, FGF3, CBX2, EMILIN3, NCOR2, IGF2R, PPP4R1,
NRAS, PIP5K1C, SPPL3, TACR1, CHST6, SLC26A5, RNF208, SLC24A3, LARP6, TDRP, ATP5PD, BCL11B, LRIG3, ECE1, RAPH1, SLIT3, MAFG, PWWP2B, FADS6, TMUB1, TSEN54, ANKRD13B, RAPGEF1, GSAP, TMTC4,
DCAF5, TMBIM6, RNF157, RORA, LDB2, SLC4A7, RRP1B, ADRA1D, UBE2N, ABCD1, LPCAT3, ASPNAT, TELO2, POU3F1, FOXC1, PIP4K2B, POLK, ZNF316, SLC6A9, CTNNAL1, ZDHHC11B, LRRC32, ETF1, ABO, ADD2,
SLC39A3, ADAMTS10, MYO5A, CELSR3, ADCY5, RUVBL1, ABR, SNED1, SYDE2, KANSL1, PARP3, TMEM132B, CCDC88C, GSG1L, CASZ1, OTUD7A, MKNK2, CPSF1, UBTD2, FGFR2, B3GAT1, PHF23, NOL4L, SLC43A2, GRK5,
TARBP1, FAM181B, TTC7B, WDR1, FBXW7, JAG2, HSPG2, NXPH4, DLGAP3, GNL1, DESI2, EBF3, ZBTB17, GALNTL6, CAMSAP1, SPATA2L, ZC3HAV1L, CACNA2D3, SLC20A1, SP4, PSMG2, SLC35B2, SNTA1, HNRNPU, GPR176,
DGKD, SHB, SALL1, ZBTB2, SCMH1, IFT25, ZNF318, MAPK3, NOVA2, NOTCH1, GREB1L, ELFN1, RBPMS2, PAOX, CYREN, FAM53B, AIDA, CDK4, CTXN1, NDUFAB1, RAB22A, GNPDA1, GNG4, CHST9, MYO9A,
TTC28, DPY19L2, KCND3, C2CD2, ASPG, RGS9BP, SYNCRIP, OCA2, LTBP3, MCFD2, FAM89A, ZNF236, TONSL, TMEM276, CACNA1H, FGF22, CCNI, SIRT3, GRID1, LRRC27, TMEM271, CFAP99, NKX2-4, TAF9, MAFA,
REPS1, NKX3-2, HES6, ADIPOR1, VAV2, USP32, AKAP8, NTAN1, RGL2, ASMT, TTC9B, ITPK1, RPH3AL, ZDHHC20, TSHZ3, DPCD, RBBP7, GAS1, C1QL2, GNG12, EXPH5, FGFR3, MTCL2, ACHE, TXNL4A,
PEMT, SYT6, UBE2O, CCDC92B, METRNL, ATP9A, APP, FAM193A, FST, GPSM1, SLC25A37, PLA2R1, POTEF, KCNH4, NFKBIA, EIF4G3, SYNE3, SLC41A1, FRRS1L, TMEM161A, EEF1AKMT2, TMCC1, RAD17, CAPZB, IMMP2L,
KCTD12, TIGD5, PDLIM1, EEA1, SDCCAG8, ATP6V1E2, STX6, N4BP2, IRX4, LFNG, IRF2BPL, ARRB1, GPR173, KCNJ11, RAB40B, BRD7, PLCH1, FNBP1, SPESP1, PLEKHA7, SSBP2, FKBP8, SLC25A2, ZSWIM9, ZBTB22,
LEP, AJAP1, CEP43, PRDM15, ADAMTS8, MSI1, FOXP1, CXXC1, BCORL1, SFMBT1, NPTXR, DBNDD1, ANKRD33, CPT1B, SPSB3, GRIPAP1, AMFR, TBC1D20, TRPC3, PURB, CHCHD7, CDKN1C, DGKG, MADCAM1, DENND5A,
IRF6, SLC22A16, MMP24OS, RPUSD1, LRRK1, NSD3, RRP9, POLR1A, GFI1, DTNB, CERS6, GIPC1, PHF21B, RANBP9, SPIDR, LAMC1, EML5, KDM5B, UXT, STAU1, B3GALT1, TLCD2, RELA, PHF2, METRN,
GPC1, KAT2A, HCN1, SMIM44, RICTOR, CAMK2G, KCNG1, PARD6G, ZNF329, AURKAIP1, RCOR1, CTDSP2, SHISA8, TMEM256, TEAD4, SGPP1, RAB8A, WASHC1, KRT9, OLFM2, TWIST1, GALE, CXCL16, DEXI, AGPAT4,
FOSL1, WIPF1, ELL2, ASAP3, SYNRG, PWWP2A, FAM168B, IL15RA, ATP2B1, SAE1, PYGB, DLGAP2, DAPK3, SURF4, DNAJC21, TMEM65, ANKRD33B, PLEC, SLAIN2, DCUN1D2, RASGEF1A, CBL, PPP1R13B, CCDC40, KCNN4,
TFAP4, WDSUB1, PKMYT1, GPR161, MSRB1, NOXA1, IZUMO4, TRPV4, CERK, RGPD6, CCNE2, AKAP17A, PTBP3, MPC1, CIAO3, NRTN, DKK3, KCTD7, CPNE2, CMIP, EHMT1, SNX33, FLT4, IL11, HYCC2,
PPA1, NANOS1, CAMKV, LRRC75A, CDH24, COMMD3-BMI1, NYAP1, INSR, ABCA2, NEDD4, C1QTNF5, NINL, KCNG3, NCS1, SPTBN1, MEGF11, DSC3, UNC13D, KIF21B, ASMTL, EFNB2, HSF5, PPP2R3B, TCAF2, SETD2,
ARHGAP17, PRICKLE4, FSTL1, CFAP20, HIVEP3, SEC16A, LSM14B, PSMD13, PSMA7, RP9, BBS9, C1QL3, NUCKS1, EZH2, ID4, AHDC1, FBXL3, MED26, CSK, FAM13C, PFN4, PYCR2, AK3, TLE2, SCN1B,
EGFL7, WNT10A, DUSP8, FBXL16, KCNQ2, TBC1D24, IRX1, PLAG1, UTF1, HDGFL3, DOCK6, DHX36, TPPP, COL2A1, RASGEF1C, HS6ST1, ICAM5, JUND, MUC5B, MIDN, TXNRD2, VWA1, GLB1L2, ZNF362, OTUD4,
C1QTNF12, BRD9, TRIP13, HACD1, UBE2G1, PITPNM3, ZNF511, SLC25A29, TSNARE1, AEBP1, KATNAL2, CLEC14A, SDC1, PRSS50, PRKCZ, RALA, POC1B-GALNT4, TRIM33, SLC29A2, IRS2, BMP2, LMX1B, TNFRSF4, SLC25A25, ZBTB39,
ARHGAP35, TMEM54, VEZT, FGD6, TBC1D10A, LGI2, UFSP1, LRRC42, SYN3, EFHD2, ADGRB1, ZFAT, GABRD, MSL3, GNG7, IRX3, SEPSECS, ECI1, CASTOR2, LRFN2, AK7, IL16, PPP2R1B, SCT, MPPE1,
SEMA5A, PMVK, BATF3, RAB6B, ADAM33, HCN2, USF3, ANKRD28, TLX2, ATP5F1D, INSYN1, TCEA1, PHPT1, ADAMTSL5, ANO9, TNRC18, TNFSF4, FLOT1, HSD17B4, LCORL, CCNE1, ZFAND2A, DICER1, LRRFIP1, PGGHG,
LLGL1, CCDC57, PPA2, AKT2, PRKAR1B, STAC2, GAB3, PCOLCE2, FCHSD2, TRPM4, CDC34, KLHL26, DNPEP, CD8B, WASF2, SYNC, SEMA4G, FXYD7, HSF1, BOP1, PHF12, SOX1, ECPAS, EGLN3, VPS26B,
GPR135, NTAQ1, MAP3K12, SETD5, GABBR2, SMG1, ANK1, LRRC3C, SAR1A, LMTK1, HMGCL, MCPH1, LAD1, PPIL6, SLC6A3, CHST8, CELSR1, CALY, RELL1, MAX, GIT1, ATP8B3, FZD8, GDF11, MYO18A,
DSCAM, GPR68, ENO1, IQANK1, RNASE12, FBN3, PLCB3, GAK, QKI, LYSMD4, TRIM3, MAPK12, DHX15, NTN4, TMEM158, NKAIN1, RBFOX2, SYNJ1, QSER1, PIGP, MKRN1, SLC9D1, TMEM59L, POLR2J, TMEM215,
PACSIN1, SLC25A22, ATRX, PTGER1, SRSF2, WNT7B, DECR2, HBA2, FZD10, UNC79, BTBD7, HNRNPA0, CTAG1B, PLXNB1, SCUBE1, NMT2, SAMD14, MXD4, RNF170, TIMM13, UBE2S, NID1, GFOD1, GPC4, PREB,
POTEB3, ZFYVE1, NIPSNAP1, ARL8A, EEIG1, POLDIP2, VMA12, PCYT2, BAG5, NKD1, STK39, CCDC106, BRD3, GLIS1, STK32A, NPAS4, MAP3K5, GRAMD2A, CYRIA, TMPPE, GLB1, LIF, NHLRC1, MSANTD3-TMEFF1, DOCK7,
SOBP, CCNQ, SLC22A15, PTPN18, ZFPM1, RSPO1, RPS6KA3, RAP1GAP, DENND4A, TMEM41B, SLC6A4, MAT2A, DPEP2, NDUFB3, DYRK3, RAN, TMSB15C, ALKBH6, CRACR2B, CDCA8, AIRIM, PTPRN, H2AZ2, PLIN3, USP22,
FOXL2, IQSEC2, SMAD9, EPHB2, MTA3, SLC25A39, VWCE, GNA11, SMKR1, SMIM1, SHROOM2, RSRC1, RPP40, CCDC178, MACO1, TPTEP2-CSNK1E, SLC2A1, FOXK2, ZBED4, PCSK1N, MARCKSL1, HUWE1, FKBP10, P3H4, PUSL1,
ANPEP, NLGN2, NGB, NCALD, PRPSAP1, FBXO31, KIF3C, FNIP2, SH3GL1, MZT2A, CSNK2A2, MNT, ZNF260, NAA38, HOXA4, ZBTB46, BEND3, HACE1, CAPN5, KRT17, BAZ1B, RIMS3, MBOAT7, CD164, MORC4,
FBXL13, ZFTA, PYDC1, CASTOR1, MYO5B, HARBI1, CR1L, SCAI, CSTB, CADPS, RNASEH1, CFAP90, KCNA7, TFAP2C, SH2D3A, ANP32B, SEC14L3, CCDC102A, SRPX, KCTD11, TOX3, SPIRE1, ZNF784, PCGF3, TRIO,
NKIRAS1, ABHD15, WNT3A, L3MBTL4, ASAP1, TLE4, CATSPERD, ABCB10, ASTN2, NT5C3A, CREBBP, ZFYVE28, BAZ1A, ARFRP1, TMIE, H2AZ1, SEPHS1, TMEM121B, CHMP4B, ITPR2, RFPL3, P3H1, ALX3, TRMT61A, DUSP4,
RMND5A, MEMO1, SCML2, SETX, EPOR, ANO10, CDK2AP1, ACAP2, SLC22A23, HNRNPL, FBXL14, TTLL11, MAN1A1, UBE2Q1, PPP1R3B, SH3KBP1, NLRP3, RAPGEF5, APCDD1L, BRME1, CRYGN, SOCS6, KCTD1, TTC9, BCKDK,
TFE3, NBPF14, SLC12A5, NOSIP, SIAH2, NUMA1, PABPC1, VEGFC, MYCBP2, DPF3, CERT1, FOXO1, PKP3, SETD1B, RHOBTB1, MSL1, MROH6, DOCK9, B4GALT6, TWF2, STRN4, SAP25, GTPBP3, KLHL5, DALRD3,
ADCY2, HSP90B1, SAMD11, ASH1L, MSTO1, NDUFB10, PTGES, PPP1R1A, CDT1, FYN, MFSD6L, SERPINE2, FOXP4, USP54, KLHL29, ZNF337, SLC35D3, MRPS2, LARP4B, SP7, KIAA0753, KCNK13, TXNDC17, DAND5, CXCR3,
GSC2, MAP4, MAPK9, DGLUCY, AIRE, RALGPS2, CYS1, ANO8, PROM1, CASKIN2, ADA, IDUA, TIMM22, NETO1, DUSP5, IQSEC1, ZMYM3, DYNLT2B, TNNI3, SIK3, DMXL2, TIMP2, POU2F2, SUPT3H, GNAQ,
CHN1, PACS1, DPY19L1, NAIF1, RUFY2, GNB1L, RTL10, TNNI2, GADD45G, HACL2, ENTPD8, PHC3, KCTD9, SH3PXD2A, LMF1, UCKL1, GDPD5, FGF19, SPOP, ENTREP2, OXTR, E2F2, KPNA1, MAGI3, CASP3,
MMP28, EEF1A2, ADAM19, TMED4, PHACTR3, PEAK1, PNMA3, SNRPD2, PADI2, RADIL, DENND4B, GAMT, MAP3K15, CD99L2, SIGIRR, PXDC1, DYRK1B, SCARF2, DCBLD2, MTA1, ANAPC2, SERINC5, KCNS2, NCOA6, LRTOMT,
LRRC51, KCNC4, CISD1, PTCH1, APBB1, BICD1, LHX9, MOB3C, SUSD1, CRACDL, RRS1, TGFA, BAIAP3, DHRS12, GAL3ST3, ZFTRAF1, CHST1, GUCY1A2, RNF130, PUDP, EPOP, MCM7, ZNF395, HEXIM1, STAT3,
CTNND2, P4HB, ANO4, SCRT1, PFN3, EXOC6B, SPNS2, SHMT1, TBC1D2B, SH2D7, SPPL2A, KCNAB3, CEP170, NPTX1, TFCP2L1, CNN3, MTA2, NAP1L4, PHKA2, PMAIP1, DCUN1D3, ERI2, EIF4G2, SLC2A4RG, PELI1,
TTLL9, SMAD7, SHISA7, ATXN10, PCSK7, FAM135B, NOXO1, CAMK1D, FGD1, PBX3, RCAN1, FECH, DOK6, SLC5A8, ARFGEF1, KRI1, CDK5R2, TMEM175, XYLT1, SH3D19, NHERF1, IFNGR2, CNIH3, PAWR, PNMA5,
EPB41L4A, MRPL40, ZNF598, NPW, SMARCA1, POU6F1, DIP2C, DGKI, NT5DC3, CSGALNACT1, POMGNT2, CREB3L4, ATP8B2, KCTD15, JAG1, EPHA2, ADAMTS16, HCN4, QSOX2, GRIK5, FOXQ1, SYNDIG1L, PRXL2B, CPOX, NUDT16,
GRIN3A, SLBP, SAPCD2, MANEAL, CD302, ZNF445, MAEL, CCDC93, PLSCR4, CDH2, EEF2, TMEM185B, CPXM1, ZDHHC14, WNT11, PPP1R3G, RGMA, CD63, CACNG8, PTH2, AKIP1, DENND2B, REV1, NUBP2, MCRIP1,
ST8SIA6, PRR12, KRT14, MFSD12, SYT15B, NCOA2, RING1, BOLA2B, KLK6, CACNB4, ESCO1, LHX4, FOXJ1, NRP1, C1D, MMP15, PPM1G, EPHA6, FAM120A, SCGB1D1, CTAG2, MLXIP, FXR2, AKR1B1, ZNF592,
CDIP1, PRDM4, SHOX2, ZNF232, CYBA, KMT2A, TSSK3, RBM38, PHLPP2, TMEM38A, LINS1, KCNJ4, WAPL, SP9, GFPT1, HNRNPD, FANK1, HSP90AA1, CALHM2, FOXD2, FOXL2NB, SLC1A2, COPS7B, DMTN, CACNA1G,
NPIPA3, PTRH1, MYBPC2, PTPN3, PALM2AKAP2, TTC3, ADAMTS20, KIAA2013, HBA1, ALOX5, MOSPD2, PDXK, SSTR5, LZTS3, SLC52A2, ROGDI, SLC4A11, SMPD3, KLF12, AHCYL2, CBX4, YES1, SIGLEC7, ICA1L, KMT2B,
LYPD2, ABRAXAS2, MN1, MVD, MTLN, ROPN1B, DNM1, FAM171A2, FLT1, VAMP2, TNFRSF10A, MLEC, NOMO2, PHIP, ZSCAN18, NATD1, GPR143, ANKRD36B, TEX10, UBQLN4, LAMA4, ACSL1, TTC7A, PROSER3, HSPB6,
SOX21, MYORG, ZNF557, MBD3L3, TIMCC, CORO2A, STAT5B, SSH1, HHEX, HRH3, SH2D5, H2BC4, ISYNA1, NHS, SQLE, CCDC158, PLCD1, FAM47E-STBD1, FBN1, NHSL1, SYCP2, TRPM5, KCNQ1, FAM25G, UQCC5,
MAZ, CTPS2, FADD, PLPPR2, ARFGAP2, FBXO30, THRB, PHF10, HS3ST6, RNF44, PFKFB3, ERO1A, RHCE, HNRNPC, SLC41A2, YWHAE, ATP13A2, CEP170B, YY1, DUX4, PPDPF, ACOT11, ELMO1, MEX3A, HOMER1,
KLF15, KEAP1, MEGF9, ABTB1, MICALL2, FZD5, PIGU, DRD1, YIPF2, CREG2, AP1S3, POLDIP3, TMSB4X, TMEM132D, SULT4A1, DOP1B, MIER2, VSTM4, ZNF160, FBLN2, SYNGR1, INO80, ING3, METTL27, SLC7A5,
TMEM150C, ZNF846, PPP1R26, ZNF200, RNF39, FAM174C, CAMTA2, CARD11, TRAPPC9, FOXO6, SYT2, ZC3H3, HACD2, SCX, DYNLL1, PBX2, GPRC5B, GINS4, MYOCD, MYL6, SELENON, MARCHF4, ARL16, PROC, CELF5,
GATA5, EFS, UNC13A, NADK2, ZNF860, CPAMD8, PARP6, NCKAP1, CCDC194, PIANP, TPGS1, CCDC169-SOHLH2, CD59, SIVA1, OAT, FGD5, C1QTNF6, BAMBI, CLASP1, CUX1, SLC15A1, CLCN7, IRF2BP2, OGDHL, PPIP5K1,
PTGES2, MEIS3, FLNC, CCDC110, DHFR, SLC7A1, CACNA1S, LYPLA1, MNX1, HTR6, FOXJ3, GATAD2A, GRIN2C, ICA1, CLDND2, PNMA6F, DOCK8, R3HDM4, CBX6, PIPOX, ETV6, NELL1, UROS, BCCIP, SMIM10L2B,
TEX22, RFTN1, SMAGP, PIM2, MUC6, DENND1B, DOC2B, MTDH, CTSZ, GRPEL1, OBSL1, HOXD10, MRGBP, KLRG2, GAA, CDK5RAP2, QTMAN, RNF126, SEC61G, LY75-CD302, TCF20, IRAK1, ZC3H8, ANKRD34B, MRPS25,
LRRC41, H6PD, ERCC2, CUEDC1, PYCR3, SH3RF3, DPAGT1, ZNF83, DYNC1LI2, CHST5, FERMT1, GOPC, CISD3, RTL5, NBPF20, ZFP36L2, RASA4, RASA4B, RASSF1, TUBB2A, ZNF148, SH3BP2, MRTFA, SAMD10, IRF3,
HOXA13, ZNF703, NSMAF, TMEM147, NKX2-1, PPID, NUP153, PRKAA2, PLPP3, HOXC10, TMEM44, TRANK1, LMF2, MMRN2, CDX1, PPP1R3F, RHOV, NPLOC4, MRPL38, SEMA3F, CENPM, SMIM45, PANK1, BICD2, FAM53A,
DNMT3B, THAP8, WDR62, POC1B, HDAC5, MUSK, ATRNL1, ADGRB2, PLD2, GAB2, SAP130, OGFOD3, HEXD, SBNO1, DPYS, NEMP1, RASSF3, LIMD2, LRRC14, RECQL4, FAM81A, NCKAP5L, ARL3, SFXN2, PDLIM7,
PIKFYVE, UBE2H, RPL6, COL5A3, CLPTM1L, MMP1, ZNF804B, B3GNT2, AGRN, TIRAP, ODAD2, CHRAC1, ITM2C, UNG, LENG9, ANKLE2, NEUROG3, SYNJ2, RPL8, MKNK1, RAVER1, TSPAN5, PFN1, BLCAP, ACOT12,
SCRN1, JMJD1C, LRP6, POC1A, HPSE, TRIM11, PDGFC, TIPE1, TOX2, SALL3, FASTK, BAG1, NUMBL, SAMD1, ERCC6, TSPAN2, ACSS1, TNS3, ENOX1, KPNA4, YWHAG, PHC2, SLC34A3, POLE3, IRF2,
PPP1R12C, MAGEA9B, CLCF1, ATP2A3, FOXK1, TERT, TOP2B, PPP6R2, FHIP2A, OVOL2, KRT18, VEGFB, LRFN4, SLC6A19, RNF38, PIEZO2, SOCS3, SH3RF1, DERL1, ALKBH2, MMP24, PREX1, SMARCD2, OVCA2, HDAC4,
TAC3, FNDC10, CDK19, POFUT3, PBK, TTC13, ARV1, GALK1, SMPD2, ADCYAP1R1, PRSS12, HLA-DMA, PNPLA3, STRBP, EXD3, EEF1D, RAPSN, PRR5-ARHGAP8, TLX3, ZNF629, LRP5, RPL22, NCAPD3, RTN1, RGS12,
FKBP1B, PRR36, UNCX, SLC7A14, MMP11, NACAD, RBM15B, PI4KA, NEUROG2, PROK2, CASKIN1, SLAIN1, MCTP1, OTOP3, INPP5K, H2AB2, SCYL3, PABPC1L2B, MYO7B, SSU72, TJP2, H2BC6, TBX6, KCNK9, CSRP2,
TEX54, BACH2, ZFR, MAP6D1, PAQR7, DYNLT1, ADRA2C, ITSN2, CPSF7, SDHAF2, B4GALT1, ADAM23, AHNAK2, FAM9C, GTF2IRD2B, PSMG1, NETO2, LIN7A, ZNF792, TBC1D9, ZNF436, XKR6, GDNF, PRELID1, RAB24,
ACSL6, SOX8, UPP2, TLE6, U2AF2, GFY, UCN, AP3D1, MTUS1, SNRPA1, F3, DBX2, ZNF747, RIMS2, CPEB2, PSD2, MXD3, OTUD5, SHC3, GJB2, MARCHF8, KRTAP12-3, CEP131, SSX2IP, STOX2,
ATP8A2, LRRC34, LRRIQ4, ZNF628, THAP1, PSTPIP2, STXBP6, SSH3, INSM1, GOLGA8A, KLF13, PKDCC, UBALD1, SLC35H1, ST3GAL2, METTL24, ZNF512B, ABCA3, PIGQ, NHLRC4, SPTLC2, ILDR2, PPP6R1, PRKACB, SELENOW,
RPL17-C18orf32, DAZAP1, BCL11A, SOWAHB, RNASEH2C, MYCL, MRPL30, NUDT1, MRM2, ZNF852, BAIAP2, ANO1, ZNF32, CLIC3, NELFA, STMN1, ALAD, SRD5A1, NSUN2, DHX32, GCSH, TMEM240, PTPMT1, RYK, DHCR24,
PRDM5, LAGE3, KCNA4, ZNF844, FOXP2, TBC1D28, PLD6, SNAPC4, PCBP3, CYRIB, FBP1, RHOG, FGF16, CCNO, TEX2, TMEM170A, TMCC3, CCDC88A, SPI1, PRR5, SPNS1, MAPKAPK2, PTGIS, DACT3, IER2,
STX10, YIF1A, FYCO1, MTHFR, ANKS6, MAP7D2, ADAP1, TACC3, SLC7A10, PKN2, MTAP, FANCB, RRM2B, KIF14, SYT15, VPS9D1, ATP8B1, ARHGEF7, TJP1, EFNA1, CUX2, ANP32A, NUAK1, P4HA1, POFUT2,
ADAMTS17, MFNG, KCNMA1, BOLA3, EGLN2, CHRNA4, PHLDA3, STIMATE, STIMATE-MUSTN1, BBLN, KIAA0930, TMEM250, PABPC4, ELF4, GALR2, ICOSLG, TSNAXIP1, CT45A5, ZBTB11, VDAC1, PEBP4, CHAMP1, PCID2, MLNR, NUP50,
KIF5B, UBE2QL1, LHB, PTPRK, DDIT4L, LRRC3, VPS37D, FRMPD3, MYO1D, EBF4, MAPK11, MMD2, DHX33, RDH10, RBM15, CENPB, IGF2BP2, TSPYL5, ERCC8, NDUFAF2, HERC5, LYPD3, COL8A2, STARD7, FBRSL1,
PTCH2, TXN2, NEDD4L, PHF13, SMARCE1, TTC6, TOE1, THOP1, OSBPL1A, WDR20, FBXL8, CA7, MBNL3, SACK1H, UBXN6, BMP7, POLGARF, MUC4, TMEM179B, ASPH, SIRPA, RMI1, HECW2, SMIM17, TRAPPC10,
TMSB15B, BRICD5, FAM131C, CLPX, MYO10, CARMIL2, XXYLT1, TRAPPC5, ARHGEF11, EHMT2, KIF13A, GRB2, SIPA1L3, SIX5, AAGAB, AMACR, SLC24A4, CDK20, MED16, DNAAF3, GXYLT1, GSR, ACTRT3, DIO3, NTF4,
CRYBG2, OXR1, TNNT3, WASF1, CDC40, PGF, FAM184B, BARX1, ERICH1, ABI1, LILRA6, RILPL1, TAMALIN, ANKRD60, DDX3X, MAGI2, FUOM, KCNK12, CDHR1, CLIP1, B3GALNT2, LMNA, NRROS, PIGX, HMGA1,
WDR43, ASPHD1, RGS19, OPRL1, GPR37, LNX1, SACK1C, MKX, TMEM120A, LYN, MEF2D, GSDME, PRG2, CBFA2T3, MRPL14, TAOK3, ZNF777, ATP9B, CST3, AMER1, AGO2, FAM110A, SKI, ZHX1, ZBTB9,
ATF6B, ACKR5, KIF21A, SLC6A20, NUTM2E, ENOPH1, DUSP13B, PCBP1, PHLDA2, SLC35G5, UBP1, ANKRD50, KCNMB4, TMEM201, HYOU1, LRP8, TIMM29, HES4, SGO2, ATL3, HNRNPDL, SLC22A31, CPLX1, DGAT1, AXIN1,
DENND2C, DHDDS, SOX7, ZFYVE21, NTN3, GJA4, IMPDH1, PPM1J, CEBPD, TMEM160, KIF20B, PTDSS2, ECHS1, SHISA9, TOR2A, RBFOX1, HAPSTR1, FBXO6, TBXT, COX19, SCGB1C2, CACNB1, GPR108, TRIP10, KMT5A,
MIS12, TMTC1, ZNF496, SRSF1, JARID2, STK32C, SLC16A14, TNF, CDK6, SMURF2, DLK2, PRDM12, TOP2A, SLC27A2, TTC19, ZSWIM7, PHACTR2, SPTAN1, COX7A1, MSH3, ARPC4-TTLL3, AXIN2, LLGL2, UQCRFS1, FIGNL1,
TMEM237, DGKE, USP27X, BID, KRT24, CDKN2D, RAB40C, TLE3, FAM78A, HMGCS1, PDCD1, PPFIA2, SYTL4, APCDD1, USP36, INPP5E, ATOSB, SFT2D1, TCIRG1, ALK, KNDC1, DUSP3, FSTL3, ZBTB7C, SMIM7,
ALKAL2, TRA2A, PANK3, MEAF6, TCF7L2, MYZAP, ADAM9, TM2D2, LRP11, PRSS36, STK38, FTMT, RMC1, NXN, MLLT3, MMP23B, SRRM4, MPLKIP, ARSJ, FOXI2, CADM4, SFRP1, TEX261, DGCR2, SOCS1,
CMTM2, WIF1, GRHL1, SLC30A2, VPS37B, PGM2L1, SRSF4, SPDEF, PSMB10, IL6ST-DT, S100A1, B3GALNT1, IL20RA, EML2, INTS1, KRT79, NBPF15, ZNF517, RNF213, UBL3, NUDT8, AMDHD1, KLF14, FXYD3, ZNF671,
PLA2G2C, DNAH2, NALF1, MBOAT2, AKT3, CATSPERZ, TMEM131, ERO1B, NAP1L1, GALNT10, RNF227, SPRY4, ADAM12, AIFM3, WASL, PRDM14, ZNF296, PLXND1, DUSP6, ZNF837, SLC38A5, USP13, VAX2, TMEM88, TEX15,
TMEM187, ARL5A, DENND4C, TRAPPC3, FXYD6-FXYD2, DUSP28, AJUBA, KIF3A, TMEM253, ZNF124, JAKMIP1, TRAM1, CD99, NCOA5, PLEKHG2, SPTSSA, GIPC3, ZDHHC1, PITX1, SP3, CTAG1A, KIZ, COXFA4L2, HEG1, SDC4,
AUH, IRS1, NFKBIE, ATAD3A, RHOC, RAB5B, VPS36, STX5, MEX3B, SSTR4, RCC2, SLC25A1, EIF6, FADS2, TNFRSF25, ANKRD63, KIF27, GPCPD1, BIRC5, ACTL7B, DDAH2, CD58, SLC35E1, ADGRB3, ZMAT3,
CARD19, SLCO5A1, ZNF593, NBEA, MYCBPAP, NUDT18, PPP1CC, MUC12, RYR2, TLL2, PPTC7, SNX25, CHPF, ANKRD18A, RSBN1L, N4BP2L1, RNF141, CTDP1, COPRS, BICDL2, R3HDM2, HEYL, LCN10, ADAM17, RAB31,
PI4K2B, TFB1M, ZSCAN1, INTS7, DTL, STARD13, SHOX, GOLT1A, IDH3G, KIF26B, CCDC186, TKT, ANKRD13D, RAET1G, NPHP3, HOXD1, PPP1R14A, EPHB4, NOP56, HOXD13, NUAK2, NRARP, NUDT3, EPHA8, GGNBP2,
RIN3, ALG1, NAGPA, MYH9, KRTAP10-11, AKAP8L, AUTS2, P2RY1, SYTL3, GTF2A2, NACC1, NFU1, MYO5C, MYD88, NDST2, COPG2, CCT6B, FOS, MTCH1, TNRC6C, ABCA5, KLF18, PSKH1, CXADR, CLSPN
